Organism: Danio rerio
Source: Alliance of Genome Resources disease annotations
Evidence codes: IEA electronic annotation

Associated genes (1):
- dre-mir-96 (microRNA 96): implicated via orthology, IEA based on MIR96 (Hsa)

Disease: autosomal dominant nonsyndromic deafness 50
An autosomal dominant nonsyndromic deafness that is characterized postlingual onset in the second decade of life with flat progressive hearing loss and has material basis in mutation in the MIRN96 gene on chromosome 7q32.
Identifier: DOID:0110576
Synonyms: autosomal dominant deafness 50; autosomal dominant nonsyndromic hearing loss 50; DFNA50; MIR96-related condition
Parent terms: is a autosomal dominant nonsyndromic deafness
